Organism: Homo sapiens
Source: Harmonizome dataset NURSA Protein Complexes
Set type: protein complex
Association: protein-protein complex associations by identification of protein in complex recovered using IP-MS
Measurement: protein complex by immuno-precipitation followed by mass spectrometry

Genes (132):
- ABCF1 (ATP binding cassette subfamily F member 1)
- ACTL6A (actin like 6A)
- ACTN4 (actinin alpha 4)
- ADGRL2 (adhesion G protein-coupled receptor L2)
- AHCTF1 (AT-hook containing transcription factor 1)
- AIMP1 (aminoacyl tRNA synthetase complex interacting multifunctional protein 1)
- ALDOA (aldolase, fructose-bisphosphate A)
- ALYREF (Aly/REF export factor)
- ATAD5 (ATPase family AAA domain containing 5)
- BABAM1 (BRISC and BRCA1 A complex member 1)
- BAZ1B (bromodomain adjacent to zinc finger domain 1B)
- BLM (BLM RecQ like helicase)
- BRD4 (bromodomain containing 4)
- CDC42BPA (CDC42 binding protein kinase alpha)
- CDC5L (cell division cycle 5 like)
- CDK9 (cyclin dependent kinase 9)
- CHTOP (chromatin target of PRMT1)
- CMAS (cytidine monophosphate N-acetylneuraminic acid synthetase)
- CSTA (cystatin A)
- DDX17 (DEAD-box helicase 17)
- DDX21 (DExD-box helicase 21)
- DDX23 (DEAD-box helicase 23)
- DDX3X (DEAD-box helicase 3 X-linked)
- DDX5 (DEAD-box helicase 5)
- DDX50 (DExD-box helicase 50)
- DHDDS (dehydrodolichyl diphosphate synthase subunit)
- DHX9 (DExH-box helicase 9)
- DNAJA1 (DnaJ heat shock protein family (Hsp40) member A1)
- DSG1 (desmoglein 1)
- EEF1A1 (eukaryotic translation elongation factor 1 alpha 1)
- EEF1D (eukaryotic translation elongation factor 1 delta)
- EEF1G (eukaryotic translation elongation factor 1 gamma)
- EFTUD2 (elongation factor Tu GTP binding domain containing 2)
- EIF4A1 (eukaryotic translation initiation factor 4A1)
- FANCA (FA complementation group A)
- FANCE (FA complementation group E)
- FANCF (FA complementation group F)
- FANCG (FA complementation group G)
- FANCM (FA complementation group M)
- HEATR1 (HEAT repeat containing 1)
- HNRNPA0 (heterogeneous nuclear ribonucleoprotein A0)
- HNRNPA1 (heterogeneous nuclear ribonucleoprotein A1)
- HNRNPA1L2 (heterogeneous nuclear ribonucleoprotein A1 like 2)
- HNRNPA2B1 (heterogeneous nuclear ribonucleoprotein A2/B1)
- HNRNPA3 (heterogeneous nuclear ribonucleoprotein A3)
- HNRNPAB (heterogeneous nuclear ribonucleoprotein A/B)
- HNRNPC (heterogeneous nuclear ribonucleoprotein C)
- HNRNPD (heterogeneous nuclear ribonucleoprotein D)
- HNRNPH3 (heterogeneous nuclear ribonucleoprotein H3)
- HNRNPK (heterogeneous nuclear ribonucleoprotein K)
- HNRNPM (heterogeneous nuclear ribonucleoprotein M)
- HNRNPR (heterogeneous nuclear ribonucleoprotein R)
- HNRNPU (heterogeneous nuclear ribonucleoprotein U)
- HSPA1L (heat shock protein family A (Hsp70) member 1 like)
- HSPA5 (heat shock protein family A (Hsp70) member 5)
- HSPA8 (heat shock protein family A (Hsp70) member 8)
- IMPDH2 (inosine monophosphate dehydrogenase 2)
- IQGAP1 (IQ motif containing GTPase activating protein 1)
- KIAA1958 (KIAA1958)
- KIF23 (kinesin family member 23)
- KIF2A (kinesin family member 2A)
- LDHB (lactate dehydrogenase B)
- LIG3 (DNA ligase 3)
- LMNA (lamin A/C)
- MATR3 (matrin 3)
- MDC1 (mediator of DNA damage checkpoint 1)
- MKI67 (marker of proliferation Ki-67)
- MSL3B (MSL complex subunit 3B)
- NAT10 (N-acetyltransferase 10)
- NOLC1 (nucleolar and coiled-body phosphoprotein 1)
- NONO (non-POU domain containing octamer binding)
- NOP56 (NOP56 ribonucleoprotein)
- NPM1 (nucleophosmin 1)
- NUMA1 (nuclear mitotic apparatus protein 1)
- PARP1 (poly(ADP-ribose) polymerase 1)
- PCBP1 (poly(rC) binding protein 1)
- PDX1 (pancreatic and duodenal homeobox 1)
- POLDIP3 (DNA polymerase delta interacting protein 3)
- POLR1A (RNA polymerase I subunit A)
- POLR1B (RNA polymerase I subunit B)
- POLR1C (RNA polymerase I and III subunit C)
- POLR2A (RNA polymerase II subunit A)
- POTEKP (POTE ankyrin domain family member K, pseudogene)
- POU2F3 (POU class 2 homeobox 3)
- PRC1 (protein regulator of cytokinesis 1)
- PRKDC (protein kinase, DNA-activated, catalytic subunit)
- PRPF8 (pre-mRNA processing factor 8)
- PSME1 (proteasome activator subunit 1)
- PSME2 (proteasome activator subunit 2)
- PWP2 (PWP2 small subunit processome component)
- RBM15 (RNA binding motif protein 15)
- RBMX (RNA binding motif protein X-linked)
- RECQL (RecQ like helicase)
- RFC2 (replication factor C subunit 2)
- RFC3 (replication factor C subunit 3)
- RFC4 (replication factor C subunit 4)
- RFC5 (replication factor C subunit 5)
- RIF1 (replication timing regulatory factor 1)
- RMI1 (RecQ mediated genome instability 1)
- RPA1 (replication protein A1)
- RPA2 (replication protein A2)
- RPL5 (ribosomal protein L5)
- RPL7 (ribosomal protein L7)
- RPL7A (ribosomal protein L7a)
- RPLP0 (ribosomal protein lateral stalk subunit P0)
- RPS3 (ribosomal protein S3)
- RPS3A (ribosomal protein S3A)
- RPS8 (ribosomal protein S8)
- SBSN (suprabasin)
- SF3A1 (splicing factor 3a subunit 1)
- SFPQ (splicing factor proline and glutamine rich)
- SH3GL1 (SH3 domain containing GRB2 like 1, endophilin A2)
- SH3GL2 (SH3 domain containing GRB2 like 2, endophilin A1)
- SNRNP200 (small nuclear ribonucleoprotein U5 subunit 200)
- SNRPB2 (small nuclear ribonucleoprotein polypeptide B2)
- SSRP1 (structure specific recognition protein 1)
- SUPT16H (SPT16 homolog, facilitates chromatin remodeling subunit)
- TARDBP (TAR DNA binding protein)
- TBL3 (transducin beta like 3)
- TCOF1 (treacle ribosome biogenesis factor 1)
- TMPO (thymopoietin)
- TOP1 (DNA topoisomerase I)
- TOP1MT (DNA topoisomerase I mitochondrial)
- TOP2A (DNA topoisomerase II alpha)
- TOP3A (DNA topoisomerase III alpha)
- TPX2 (TPX2 microtubule nucleation factor)
- TRRAP (transformation/transcription domain associated protein)
- TUBB1 (tubulin beta 1 class VI)
- UBTF (upstream binding transcription factor)
- YWHAG (tyrosine 3-monooxygenase/tryptophan 5-monooxygenase activation protein gamma)
- YWHAQ (tyrosine 3-monooxygenase/tryptophan 5-monooxygenase activation protein theta)
- YWHAZ (tyrosine 3-monooxygenase/tryptophan 5-monooxygenase activation protein zeta)

Set: BL892 (BLM)
